# positive regulation of immune response to tumor cell

Organism: Homo sapiens
Source: Gene Ontology annotations
Aspect: biological process
Evidence codes: IBA biological aspect of ancestor; IDA direct assay

Any process that activates or increases the frequency, rate, or extent of an immune response to tumor cell.

Genes annotated directly (2):
- GSDME (gasdermin E): involved in, IDA PMID:32188940
- HRG (histidine rich glycoprotein): involved in, IDA PMID:21215706; IBA

Further genes annotated to more specific terms (16):
NECTIN2, HLA-DRB1, IL12B, HLA-DRB3, PVR, SLC22A13, YWHAG, HSPD1, PRKAA1, CRTAM, CD160, MR1, KLHL22, FBXO38, CD226, IL12A

Identifier: GO:0002839
Synonyms: positive regulation of immune response to tumour cell; up regulation of immune response to tumor cell; up-regulation of immune response to tumor cell; upregulation of immune response to tumor cell
Parent terms: is a positive regulation of response to tumor cell; is a regulation of immune response to tumor cell; is a positive regulation of immune response
Regulates: positively regulates immune response to tumor cell
Child terms with annotated genes: positive regulation of T cell mediated immune response to tumor cell (9); positive regulation of natural killer cell mediated immune response to tumor cell (7)
